Organism: Homo sapiens
Source: miEAA, miRPathDB GO Biological process mature

microRNAs (29):
- hsa-miR-125a-5p
- hsa-miR-132-3p
- hsa-miR-133b
- hsa-miR-145-5p
- hsa-miR-146a-5p
- hsa-miR-148a-3p
- hsa-miR-153-3p
- hsa-miR-185-5p
- hsa-miR-199a-5p
- hsa-miR-200a-3p
- hsa-miR-200b-3p
- hsa-miR-200c-3p
- hsa-miR-203a-3p
- hsa-miR-205-5p
- hsa-miR-206
- hsa-miR-21-5p
- hsa-miR-212-3p
- hsa-miR-27a-3p
- hsa-miR-29b-3p
- hsa-miR-324-3p
- hsa-miR-34a-3p
- hsa-miR-378a-3p
- hsa-miR-424-5p
- hsa-miR-429
- hsa-miR-451a
- hsa-miR-494-3p
- hsa-miR-503-5p
- hsa-miR-574-3p
- hsa-miR-744-5p

microRNA set: mesonephros development
